Organism: Danio rerio
Source: FishEnrichr library Phenotype GeneRIF Predicted zscore
Set type: genes predicted for the term from their co-expression with genes already linked to it

Genes (61):
- eno2 (enolase 2)
- lyn (LYN proto-oncogene, Src family tyrosine kinase)
- s1pr1 (sphingosine-1-phosphate receptor 1)
- asb11 (ankyrin repeat and SOCS box containing 11)
- mbpa (myelin basic protein a)
- etv4 (ETS variant transcription factor 4)
- snai1a (snail family zinc finger 1a)
- cdt1 (chromatin licensing and DNA replication factor 1)
- snap25a (synaptosome associated protein 25a)
- smad5 (SMAD family member 5)
- havcr1 (hepatitis A virus cellular receptor 1)
- sox3 (SRY-box transcription factor 3)
- gpr183a (G protein-coupled receptor 183a)
- ttk (ttk protein kinase)
- mpeg1.1 (macrophage expressed 1, tandem duplicate 1)
- nog2 (noggin 2)
- mlc1 (modulator of VRAC current 1)
- cdc25b (cell division cycle 25B)
- oxt (oxytocin)
- cers2b (ceramide synthase 2b)
- cdh6 (cadherin 6)
- cebpa (CCAAT enhancer binding protein alpha)
- ddx39ab (DExD-box helicase 39Ab)
- s100b (S100 calcium binding protein, beta (neural))
- lgals2a (galectin 2a)
- bmp7a (bone morphogenetic protein 7a)
- rac1a (Rac family small GTPase 1a)
- gna13b (G protein subunit alpha 13b)
- ccdc136b (coiled-coil domain containing 136b)
- rbmx (RNA binding motif protein X-linked)
- mafba (MAF bZIP transcription factor Ba)
- desi2 (desumoylating isopeptidase 2)
- ndrg4 (NDRG family member 4)
- eomesa (eomesodermin homolog a)
- gja1b (gap junction protein alpha 1b)
- dmxl2 (Dmx like 2)
- ctnnb2 (catenin, beta 2)
- cart4 (cocaine- and amphetamine-regulated transcript 4)
- kif1b (kinesin family member 1B)
- med24 (mediator complex subunit 24)
- mych (myelocytomatosis oncogene homolog)
- ifi30a (IFI30 lysosomal thiol reductase a)
- elavl1a (ELAV like RNA binding protein 1a)
- cntn1b (contactin 1b)
- isl1a (ISL LIM homeobox 1a)
- fabp7a (fatty acid binding protein 7, brain, a)
- ntn1b (netrin 1b)
- pou5f3 (POU domain, class 5, transcription factor 3)
- cdc6 (cell division cycle 6 homolog (S. cerevisiae))
- grna (granulin a)
- clstn1 (calsyntenin 1)
- vat1 (vesicle amine transport 1)
- smad4a (SMAD family member 4a)
- mstna (myostatin a)
- her4.2 (hairy-related 4, tandem duplicate 2)
- uhrf1 (ubiquitin-like with PHD and ring finger domains 1)
- fzd7b (frizzled class receptor 7b)
- mfng (MFNG O-fucosylpeptide 3-beta-N-acetylglucosaminyltransferase)
- smarcc1a (SWI/SNF related BAF chromatin remodeling complex subunit C1a)
- slc4a4a (solute carrier family 4 member 4a)
- cplx2a (complexin 2a)

Gene list: glutamate homeostasis
